# vegetative growth: decreased

Organism: Nakaseomyces glabratus CBS 138
Source: Candida Genome Database phenotype annotations

Growth under standard culture conditions (liquid or solid media).

Genes whose perturbation gives this phenotype (15):
- VPS15 (ubiquitin-binding serine/threonine protein kinase VPS15): null, haploid, classical genetics, YPD medium PMID:25223215
- GVI51_H03245 (uncharacterized protein): null, haploid, classical genetics, YPD solid medium at 30 deg, extremely slow growing PMID:36448018
- FET3 (ferroxidase FET3): null, haploid, classical genetics, in the presence of iron chelators PMID:24987864
- FTR1 (high-affinity iron permease FTR1): null, haploid, classical genetics, in the presence of iron chelators PMID:24987864
- VPS34 (phosphatidylinositol 3-kinase VPS34): null, haploid, classical genetics, YPD medium PMID:25223215
- LTV1 (ribosome biogenesis protein LTV1): null, haploid, classical genetics, YPD solid medium at 30 deg, extremely slow growing PMID:36448018
- TRX2 (thioredoxin TRX2): null, haploid, classical genetics, slow growth in both synthetic complete medium and YPD PMID:37105080
- MMM1 (ERMES complex subunit MMM1): null, haploid, classical genetics, reduced growth on minimal medium with either glucose or glycerol for 3 days at 30 deg PMID:36836353
- BRE1 (E3 ubiquitin-protein ligase BRE1): null, haploid, classical genetics, 37 deg for 72 h PMID:40850399
- TRX3 (Trx3p): null, haploid, classical genetics, slow growth on synthetic complete medium, normal on YPD PMID:37105080
- MDM34 (ERMES complex subunit MDM34): null, haploid, classical genetics, reduced growth on minimal medium with either glucose or glycerol for 3 days at 30 deg PMID:36836353
- RAD6 (E2 ubiquitin-conjugating protein RAD6): null, haploid, classical genetics, 37 deg for 72 h PMID:40850399
- GEM1 (ERMES complex Ca(2+)-binding regulatory GTPase GEM1): null, haploid, classical genetics, minimal medium with 3% glycerol for 3 days at 30 ¿C, decreased growth on glycerol but not glucose PMID:36836353
- MDM12 (ERMES complex subunit MDM12): null, haploid, classical genetics, reduced growth on minimal medium with either glucose or glycerol for 3 days at 30 deg PMID:36836353
- CCC2 (Cu(2+)-transporting P-type ATPase CCC2): null, haploid, classical genetics, in the presence of iron chelators PMID:24987864
